developmental and epileptic encephalopathy 1
Xenopus laevis, Alliance of Genome Resources disease annotations

A developmental and epileptic encephalopathy characterized by X-linked recessive inheritance of frequent tonic seizures or spasms beginning in infancy that has material basis in mutation in the ARX gene on chromosome Xp21.

Identifier: DOID:0080468
Synonyms: DEE1; early infantile epileptic encephalopathy 1; EIEE1; infantile epileptic-dyskinetic encephalopathy; ISSX1; X-linked infantile spasms
Parent terms: is a early infantile epileptic encephalopathy; is a X-linked recessive disease; is a developmental and epileptic encephalopathy
Evidence codes: IEA electronic annotation

Associated genes (2):
- arx.L (aristaless related homeobox L homeolog): implicated via orthology, IEA based on ARX (Hsa)
- arx.S (aristaless related homeobox S homeolog): implicated via orthology, IEA based on ARX (Hsa)
